Organism: Xenopus laevis
Source: Gene Ontology annotations
Aspect: molecular function
Evidence codes: IEA electronic annotation

Genes annotated directly (2):
- hsd17b10.L: enables, IEA
- hsd17b8.S: enables, IEA

GO term: testosterone dehydrogenase (NAD+) activity
Catalysis of the reaction: testosterone + NAD+ = androst-4-ene-3,17-dione + NADH.
Identifier: GO:0047035
Synonyms: testosterone 17-beta-dehydrogenase (NAD+) activity; testosterone 17b-dehydrogenase activity
Parent terms: is a 17-beta-hydroxysteroid dehydrogenase (NAD+) activity
